Organism: Homo sapiens
Source: Gene Ontology annotations
Aspect: biological process
Evidence codes: IBA biological aspect of ancestor; IDA direct assay; IEA electronic annotation; IMP mutant phenotype

Genes annotated directly (8):
- ARMC10 (armadillo repeat containing 10): involved in, IMP PMID:17904127
- KDM1A (lysine demethylase 1A): involved in, IMP PMID:17805299
- MDM2 (MDM2 proto-oncogene): involved in, IMP PMID:17310983; IBA
- MDM4 (MDM4 regulator of p53): involved in, IEA
- MIR21 (microRNA 21): involved in, IDA PMID:18829576
- PPEF1 (protein phosphatase with EF-hand domain 1): involved in, IMP PMID:28051100
- PRKN (parkin RBR E3 ubiquitin protein ligase): involved in, IMP (part of negative regulation of neuron apoptotic process) PMID:23985028
- PTTG1IP (PTTG1 interacting protein): acts upstream of or within, IMP PMID:24506068

Further genes annotated to more specific terms (14):
TRIAP1, MIF, BCL2L12, MARCHF7, CD74, ZNF385A, TAF9B, SIRT1, TAF9, CD44, ING2, MUC1, ATAD5, BCL2

GO term: negative regulation of intrinsic apoptotic signaling pathway by p53 class mediator
Any process that stops, prevents or reduces the frequency, rate or extent of intrinsic apoptotic signaling pathway by p53 class mediator.
Identifier: GO:1902254
Synonyms: down regulation of intrinsic apoptotic signaling pathway by p53 class mediator; down regulation of intrinsic apoptotic signaling pathway by signal transduction by p53 class mediator; down-regulation of intrinsic apoptotic signaling pathway by p53 class mediator; down-regulation of intrinsic apoptotic signaling pathway by signal transduction by p53 class mediator; downregulation of intrinsic apoptotic signaling pathway by p53 class mediator; downregulation of intrinsic apoptotic signaling pathway by signal transduction by p53 class mediator
Parent terms: is a negative regulation of signal transduction by p53 class mediator; is a regulation of intrinsic apoptotic signaling pathway by p53 class mediator; is a negative regulation of intrinsic apoptotic signaling pathway
Regulates: negatively regulates intrinsic apoptotic signaling pathway by p53 class mediator
Child terms with annotated genes: negative regulation of intrinsic apoptotic signaling pathway in response to DNA damage by p53 class mediator (15)
